fatty acid alpha-oxidation
Arabidopsis thaliana, Gene Ontology annotations

A metabolic pathway by which 3-methyl branched fatty acids are degraded. These compounds are not degraded by the normal peroxisomal beta-oxidation pathway, because the 3-methyl blocks the dehydrogenation of the hydroxyl group by hydroxyacyl-CoA dehydrogenase. The 3-methyl branched fatty acid is converted in several steps to pristenic acid, which can then feed into the beta-oxidative pathway.

Identifier: GO:0001561
Parent terms: is a fatty acid catabolic process; is a fatty acid oxidation
Aspect: biological process
Evidence codes: IBA biological aspect of ancestor; IDA direct assay

Genes annotated directly (2):
- DOX1 (Peroxidase superfamily protein): acts upstream of or within, IDA PMID:10455113 | involved in, IDA PMID:16889973
- AT5G17380 (Thiamine pyrophosphate dependent pyruvate decarboxylase family protein): involved in, IDA PMID:34902195; IBA
